dacryocystitis
Mus musculus, Rat Genome Database disease ontology annotations

An acute inflammation of lacrimal passage that is characterized by inflammation of the lacrimal sac, has symptom conjunctivitis and has symptom purulent discharge.

Identifier: DOID:9938
Synonyms: dacryocystitides
Parent terms: is a lacrimal apparatus disease; is a acute inflammation of lacrimal passage
Evidence codes: IGI genetic interaction; ISO sequence orthology

Genes annotated directly (3):
- Il1rn (interleukin 1 receptor antagonist): treatment, ISO PMID:24068863
- Atp6ap1 (ATPase, H+ transporting, lysosomal accessory protein 1): ISO from ClinVar
- Ccl20 (C-C motif chemokine ligand 20): IGI PMID:23116218
